Gene list: PMC6547541-13059 2019 1713 MOESM2 ESM.xlsx-Betw UP-Unnamed 26
Species: Homo sapiens
Database: Enrichr library Rummagene signatures
Study: PMC6547541
Set type: gene sets mined from supplementary tables of open-access papers
Resource: https://rummagene.com/

Labelled up (74):
- DBP (D-box binding PAR bZIP transcription factor)
- ELOB (elongin B)
- EZH2 (enhancer of zeste 2 polycomb repressive complex 2 subunit)
- FBXL15 (F-box and leucine rich repeat protein 15)
- FZD8 (frizzled class receptor 8)
- HAX1 (HCLS1 associated protein X-1)
- HNF4G (hepatocyte nuclear factor 4 gamma)
- HSF4 (heat shock transcription factor 4)
- HSPA9 (heat shock protein family A (Hsp70) member 9)
- HYAL2 (hyaluronidase 2)
- INS (insulin)
- KIF1C (kinesin family member 1C)
- LDB2 (LIM domain binding 2)
- MAPK12 (mitogen-activated protein kinase 12)
- MAPRE3 (microtubule associated protein RP/EB family member 3)
- NCK2 (NCK adaptor protein 2)
- NKX2-2 (NK2 homeobox 2)
- NME1-NME2 (NME1-NME2 readthrough)
- NME2 (NME/NM23 nucleoside diphosphate kinase 2)
- NME2P1 (NME2 pseudogene 1)
- NR0B1 (nuclear receptor subfamily 0 group B member 1)
- NUP93 (nucleoporin 93)
- PAPPA (pappalysin 1)
- PEX14 (peroxisomal biogenesis factor 14)
- PFN1 (profilin 1)
- PHB2 (prohibitin 2)
- PHF1 (PHD finger protein 1)
- POLR2I (RNA polymerase II subunit I)
- PRDM1 (PR/SET domain 1)
- PRKG1 (protein kinase cGMP-dependent 1)
- PSMB5 (proteasome 20S subunit beta 5)
- PSMC2 (proteasome 26S subunit, ATPase 2)
- PSMD4 (proteasome 26S subunit ubiquitin receptor, non-ATPase 4)
- PSME1 (proteasome activator subunit 1)
- RHOD (ras homolog family member D)
- RIPPLY2 (ripply transcriptional repressor 2)
- RORB (RAR related orphan receptor B)
- RPL11 (ribosomal protein L11)
- RPL26 (ribosomal protein L26)
- RPL26L1 (ribosomal protein L26 like 1)
- RPL31 (ribosomal protein L31)
- RPS14 (ribosomal protein S14)
- RPS21 (ribosomal protein S21)
- RPS6KA5 (ribosomal protein S6 kinase A5)
- RUNX1T1 (RUNX1 partner transcriptional co-repressor 1)
- SERINC1 (serine incorporator 1)
- SERPINE2 (serpin family E member 2)
- SF3B4 (splicing factor 3b subunit 4)
- SLC2A14 (solute carrier family 2 member 14)
- SLC2A3 (solute carrier family 2 member 3)
- SLC7A7 (solute carrier family 7 member 7)
- SLIRP (SRA stem-loop interacting RNA binding protein)
- SLIT3 (slit guidance ligand 3)
- SNAI2 (snail family transcriptional repressor 2)
- SNTB1 (syntrophin beta 1)
- SSBP3 (single stranded DNA binding protein 3)
- SUSD4 (sushi domain containing 4)
- SYT11 (synaptotagmin 11)
- TAF9 (TATA-box binding protein associated factor 9)
- TBL1X (transducin beta like 1 X-linked)
- TBL1Y (transducin beta like 1 Y-linked)
- TCEAL1 (transcription elongation factor A like 1)
- TCF7 (transcription factor 7)
- TMC4 (transmembrane channel like 4)
- TMEM130 (transmembrane protein 130)
- TMSB4X (thymosin beta 4 X-linked)
- TNFSF13 (TNF superfamily member 13)
- TRIM6 (tripartite motif containing 6)
- TSPYL2 (TSPY like 2)
- USP2 (ubiquitin specific peptidase 2)
- VEGFB (vascular endothelial growth factor B)
- VWA5B2 (von Willebrand factor A domain containing 5B2)
- YBX1 (Y-box binding protein 1)
- ZFP36L2 (ZFP36 like 2 zinc finger CCCH-type)
